# ERGOTAMINE

Organism: Homo sapiens
Source: Probes & Drugs

Targets (37):
- ADRB1 (adrenoceptor beta 1): cellular pActivity 5.5
- ADRA2B (adrenoceptor alpha 2B): biochemical pActivity 6.41; cellular pActivity 8.59
- DRD2 (dopamine receptor D2): agonist; biochemical pActivity 5.66; cellular pActivity 8.6
- FYN (FYN proto-oncogene, Src family tyrosine kinase): cellular pActivity 5.5
- ABCB1 (ATP binding cassette subfamily B member 1): cellular pActivity 4.42
- ABCB11 (ATP binding cassette subfamily B member 11): biochemical pActivity 4.6
- DRD1 (dopamine receptor D1): cellular pActivity 6.06
- HTR2C (5-hydroxytryptamine receptor 2C): agonist, partial agonist; biochemical pActivity 8.7; cellular pActivity 7.4
- HTR2A (5-hydroxytryptamine receptor 2A): agonist, partial agonist; biochemical pActivity 9.0; cellular pActivity 8.14
- DRD3 (dopamine receptor D3): biochemical pActivity 5.8; cellular pActivity 8.6
- PTGS2 (prostaglandin-endoperoxide synthase 2): biochemical pActivity 5.23
- ADRB2 (adrenoceptor beta 2): cellular pActivity 5.64
- DRD5 (dopamine receptor D5): agonist
- HTR1F (5-hydroxytryptamine receptor 1F): agonist; biochemical pActivity 6.8
- HTR7 (5-hydroxytryptamine receptor 7): antagonist; biochemical pActivity 7.3
- KCNH2 (potassium voltage-gated channel subfamily H member 2): biochemical pActivity 4.84
- ADRA2C (adrenoceptor alpha 2C): biochemical pActivity 6.85; cellular pActivity 8.33
- CCKBR (cholecystokinin B receptor): biochemical pActivity 4.77
- CYAC: biochemical pActivity 4.16
- ADRA1D (adrenoceptor alpha 1D): partial agonist; cellular pActivity 7.46
- PTGS1 (prostaglandin-endoperoxide synthase 1): biochemical pActivity 4.58
- HTR1A (5-hydroxytryptamine receptor 1A): agonist; cellular pActivity 6.66
- HTR5A (5-hydroxytryptamine receptor 5A): antagonist; biochemical pActivity 8.35
- CCKAR (cholecystokinin A receptor): biochemical pActivity 4.47
- ADRA1B (adrenoceptor alpha 1B): partial agonist; biochemical pActivity 8.22
- HTR6 (5-hydroxytryptamine receptor 6): agonist; biochemical pActivity 8.3; cellular pActivity 8.86
- HTR1B (5-hydroxytryptamine receptor 1B): agonist; biochemical pActivity 8.52; cellular pActivity 8.68
- ADRA2A (adrenoceptor alpha 2A): partial agonist; cellular pActivity 8.67
- HTR1E (5-hydroxytryptamine receptor 1E): agonist; biochemical pActivity 6.25
- LCK (LCK proto-oncogene, Src family tyrosine kinase): cellular pActivity 5.19
- HTR4 (5-hydroxytryptamine receptor 4): biochemical pActivity 6.19
- ABCB1B: cellular pActivity 4.75
- HTR2B (5-hydroxytryptamine receptor 2B): partial agonist; biochemical pActivity 8.7; cellular pActivity 8.56
- TBXAS1 (thromboxane A synthase 1): cellular pActivity 5.51
- ADRA1A (adrenoceptor alpha 1A): partial agonist; biochemical pActivity 8.29; cellular pActivity 5.51
- CYP3A4 (cytochrome P450 family 3 subfamily A member 4): cellular pActivity 6.0
- HTR1D (5-hydroxytryptamine receptor 1D): agonist; biochemical pActivity 9.1; cellular pActivity 8.37; drug target
